PD217735
Homo sapiens, Probes & Drugs

Targets (4):
- CXCL8 (C-X-C motif chemokine ligand 8): cellular pActivity 4.81
- NOD1 (nucleotide binding oligomerization domain containing 1): biochemical pActivity 5.06; cellular pActivity 5.11
- NOD2 (nucleotide binding oligomerization domain containing 2): biochemical pActivity 4.93; cellular pActivity 4.92
- TNF (tumor necrosis factor): biochemical pActivity 5.05
